Organism: Aspergillus nidulans FGSC A4
Source: Gene Ontology annotations
Aspect: molecular function
Evidence codes: IBA biological aspect of ancestor; IEA electronic annotation; ISS sequence or structural similarity

Genes annotated directly (5):
- ANIA_01468 (putative pre-mRNA splicing factor): enables, IBA
- cwc2 (protein cwc2): enables, IBA; ISS
- LSM4: enables, IBA; IEA
- prp8 (U4/U6-U5 snRNP complex subunit PRP8): enables, IEA
- slt11 (protein slt11): enables, IBA

GO term: U6 snRNA binding
Binding to a U6 small nuclear RNA (U6 snRNA).
Identifier: GO:0017070
Parent terms: is a snRNA binding
